GO term: negative regulation of Wnt-Frizzled-LRP5/6 complex assembly
Species: Bos taurus
Database: Gene Ontology annotations
Description: Any process that stops, prevents or reduces the frequency, rate or extent of Wnt-Frizzled-LRP5/6 complex assembly.
Identifier: GO:1904723
Synonyms: down regulation of Frizzled-LRP5/6 complex assembly; down regulation of Wnt-FZD-LRP5/6 trimeric complex assembly; down regulation of Wnt-FZD-LRP5/6 trimeric complex formation; down-regulation of Frizzled-LRP5/6 complex assembly; down-regulation of Wnt-FZD-LRP5/6 trimeric complex assembly; down-regulation of Wnt-FZD-LRP5/6 trimeric complex formation
Parent terms: is a negative regulation of protein-containing complex assembly; is a regulation of Wnt-Frizzled-LRP5/6 complex assembly
Regulates: negatively regulates Wnt-Frizzled-LRP5/6 complex assembly
Aspect: biological process
Evidence codes: IEA electronic annotation

Genes annotated directly (1):
- DKK1 (dickkopf WNT signaling pathway inhibitor 1): involved in, IEA
